Transcription factor: MBD4 (methyl-CpG binding domain 4, DNA glycosylase)
Species: Homo sapiens
Database: ChEA3 tissue library, brain
Content: genes co-expressed with the factor in samples of this tissue

Co-expressed genes (300):
RP11-468N14.11, AK3P4, RPL6P5, KIR2DL4, RANP7, RP13-346H10.2, KLRF1, RP11-434J24.2, FAM106C, RP11-235G24.2, HSPE1P13, RP1-128O3.5, LTV1P1, CAVIN4, NFE2L3P1, RP11-44N12.4, NATD1, JKAMP, WDR35, RP11-586K12.13, ZNF91, LHX8, GAPDHP62, RPL21P50, NPM1P29,
AC079355.1, RP11-345F18.1, ACTBP6, FAM106A, CASP8AP2, RP11-454P7.3, RRM1, KB-1592A4.16, AC004899.3, RP4-675G8.3, FANCL, PPIL4, IL12B, RMI2, TFAP2E, PAAF1, GTF2E1, DCUN1D4, TTLL5, HSP90AA1, PLG, ARF6, SRSF10, MMS22L, NUP107,
MIS18BP1, THOC2, HELLS, RP1-232L24.4, SAR1A, DIAPH3, CAPZA1, TNFSF4, PHF3, LPIN2, FANCD2, CNN3, TMEM33, OCLN, RP11-74M13.4, NUTF2, FARSB, ELOCP29, MTF2, PTGES3, DCLRE1C, BARD1, SRPRB, MORF4L1, ZNF286A,
PTGIS, REST, CBX5, RP11-391J13.1, RP11-572P18.1, MAPK1IP1L, WTAP, SLC50A1, MIER1, IAH1, CTD-2339M3.1, HMGN2, HMGB2, FANCI, NUP155, PAFAH1B2, TMX1, KCTD9, SNRPG, ATAD5, CSNK1A1, RP1-138B7.6, TRA2A, MAGED2, IFT74,
MGAT4EP, CARINH, PRKD3, TMEM209, AK6, NEMP1, KPNA3, WEE1, ANKRD10, HAT1, NUSAP1, DFFA, ARID2, RP5-961K14.2, CIP2A, RP11-667F9.1, SALL4, CTC-359D24.3, PCLAF, CRBN, SET, IARS2P1, SLX4IP, TYW1B, DNAJC9,
STRN3, SBNO1, MYOM3, ESCO1, RP11-449L13.2, CYP4F12, GTSF1, SRSF6, PAICS, LCLAT1, SLC30A7, PHB1P12, QTRT2, WDCP, CLEC4C, AMD1P4, ZNF43, THOC1, TRMT5, C2orf68, UACA, BRIP1, RAD54L, H2AZ1, HAVCR1,
EIF4E, GNAI3, ZNF451, RARS1, PRIM1, ESCO2, HSPE1, ALG6, C18orf54, TOR1AIP2, SSR1, MOB1A, MELK, RP11-235D19.2, ACSM2A, COLQ, MTPAP, CASP2, CDC23, SRSF3, PPIP5K2, HMGB1, HBP1, USP1, CALM2,
CKAP2, RP11-20I20.1, KIF23, MCM3, RO60, ALPK1, KIF20B, IQCF3, NFE2L3, TGIF1, APELA, NAA20, SRP54, MAD2L1, THRAP3, ORC6, VMA21, NUP43, PHF10, HSPD1, RP4-635E18.9, BRCA1, DENND2C, BAG4, PPP1CB,
PAWR, BNIP2, WAPL, ZNF660, ZNF271P, HNRNPH1, CSTF1, POGLUT1, CNOT9, CCNT2P1, ZMYM1, SMIM20, TLK1, MDS2, FIRRM, SKIDA1, PSMD14, LDHB, EYS, CENPN, RP11-484L7.2, ZNF121, AC073551.1, N4BP2, FANCM,
DRAM2, TLCD3A, HIBCH, CDK1, FANCB, APOF, TRMT61B, SLC9A3P1, BZW2, CHD1, TNFRSF13B, ZNF571, EXOSC8, ORC3, BET1, TBL1XR1, PRPS2, SUMO1, ODR4, OTX2, TATDN1, TMTC3, RP11-485B17.10, LY9, ZNF644,
CCDC14, PATE4, EIF2S1, AGAP13P, CLSPN, NUDT19, TOP2A, PMPCB, CCDC138, PSMA2, PSMA4, EIF1AY, ITGB3BP, PARD6B, ADH4, CDC6, SERINC5, CPSF3, ZNF101, AC005281.1, ESD, TTK, MSRB2, CCT8, TMEM106C,
NDC80, ZNF326, RDX, TRIM59, NR6A1, ECT2, ATAD2, ZNF92, AEBP2, CFAP69, NUCB2, RP11-229P13.2, MAP7D3, THUMPD1, NDUFV2, PPHLN1, USP26, SRP9, TBX5, PAPOLG, MLKL, PARP11, SMC4, BROX, RAD51AP1
